Organism: Homo sapiens
Source: Harmonizome dataset GO Biological Process Annotations 2015
Set type: biological process

Genes (44):
- ATG101 (autophagy related 101)
- ATG12 (autophagy related 12)
- ATG13 (autophagy related 13)
- ATG14 (autophagy related 14)
- ATG16L1 (autophagy related 16 like 1)
- ATG16L2 (autophagy related 16 like 2)
- ATG2A (autophagy related 2A)
- ATG2B (autophagy related 2B)
- ATG3 (autophagy related 3)
- ATG4A (autophagy related 4A cysteine peptidase)
- ATG4B (autophagy related 4B cysteine peptidase)
- ATG4C (autophagy related 4C cysteine peptidase)
- ATG4D (autophagy related 4D cysteine peptidase)
- ATG5 (autophagy related 5)
- ATG9A (autophagy related 9A)
- ATG9B (autophagy related 9B)
- BECN1 (beclin 1)
- EMC6 (ER membrane protein complex subunit 6)
- GABARAP (GABA type A receptor-associated protein)
- GABARAPL1 (GABA type A receptor associated protein like 1)
- GABARAPL2 (GABA type A receptor associated protein like 2)
- MAP1LC3A (microtubule associated protein 1 light chain 3 alpha)
- MAP1LC3B (microtubule associated protein 1 light chain 3 beta)
- MAP1LC3B2 (microtubule associated protein 1 light chain 3 beta 2)
- MAP1LC3C (microtubule associated protein 1 light chain 3 gamma)
- NSFL1C (NSFL1 cofactor)
- PACS2 (phosphofurin acidic cluster sorting protein 2)
- PIK3C3 (phosphatidylinositol 3-kinase catalytic subunit type 3)
- PSEN1 (presenilin 1)
- RAB1A (RAB1A, member RAS oncogene family)
- RAB23 (RAB23, member RAS oncogene family)
- RB1CC1 (RB1 inducible coiled-coil 1)
- TP53INP1 (tumor protein p53 inducible nuclear protein 1)
- TP53INP2 (tumor protein p53 inducible nuclear protein 2)
- TRAPPC8 (trafficking protein particle complex subunit 8)
- UBXN2A (UBX domain protein 2A)
- UBXN2B (UBX domain protein 2B)
- ULK1 (unc-51 like autophagy activating kinase 1)
- ULK2 (unc-51 like autophagy activating kinase 2)
- ULK3 (unc-51 like kinase 3)
- WDR45 (WD repeat domain 45)
- WDR45B (WD repeat domain 45B)
- WIPI1 (WD repeat domain, phosphoinositide interacting 1)
- WIPI2 (WD repeat domain, phosphoinositide interacting 2)

Gene list: autophagic vacuole assembly
The formation of a double membrane-bounded structure, the autophagosome, that occurs when a specialized membrane sac, called the isolation membrane, starts to enclose a portion of the cytoplasm. (Gene Ontology, GO_0000045)
Link: http://amigo.geneontology.org/amigo/term/GO:0000045
